GOBP_IMMUNOLOGICAL_MEMORY_PROCESS
Homo sapiens, MSigDB 2026.2.Hs, GO biological process

immunological memory process

Exact source: GO:0090713

Members (17):
- IL23A (interleukin 23 subunit alpha)
- CD81 (CD81 molecule)
- CD160 (CD160 molecule)
- IL12RB1 (interleukin 12 receptor subunit beta 1)
- IL23R (interleukin 23 receptor)
- TNFSF4 (TNF superfamily member 4)
- CD46 (CD46 molecule)
- HLA-DRB1 (major histocompatibility complex, class II, DR beta 1)
- HLA-DRA (major histocompatibility complex, class II, DR alpha)
- PCK1 (phosphoenolpyruvate carboxykinase 1)
- IL12B (interleukin 12B)
- IFNL1 (interferon lambda 1)
- ST3GAL1 (ST3 beta-galactoside alpha-2,3-sialyltransferase 1)
- IGHE (immunoglobulin heavy constant epsilon)
- CD70 (CD70 molecule)
- TNFRSF14 (TNF receptor superfamily member 14)
- CD27 (CD27 molecule)
